negative regulation of t cell receptor signaling pathway
Homo sapiens, Harmonizome dataset GO Biological Process Annotations

Any process that stops, prevents, or reduces the frequency, rate or extent of signaling pathways initiated by the cross-linking of an antigen receptor on a T cell. (Gene Ontology, GO_0050860)

Link: http://amigo.geneontology.org/amigo/term/GO:0050860
Set type: biological process
Association: gene-biological process associations from curated gene annotations
Measurement: association by literature curation

Genes (13):
CBLB, DUSP3, ELF1, LGALS3, PAWR, PHPT1, PRNP, PTPN2, PTPN22, PTPN6, PTPRJ, THY1, UBASH3A
